ZNF557 (zinc finger protein 557)
Homo sapiens, ChEA3 tissue library, breast

Content: genes co-expressed with the factor in samples of this tissue

Co-expressed genes (300):
ZNF426 PGA4 AC114755.4 DDX18P6 YWHABP1 CLK4 RP11-645C24.4 TRBV22-1 RADIL RP11-260N14.1 OR10A2 RP11-467J12.2 CSPG4P5 RP11-451O13.1 RP11-335E14.1 AC009500.2 DNM1P49 RP13-34L8.7 MTCO3P41 AC012362.3 RP11-241I20.1 RP11-350G8.4 AC138647.1 RP11-347C12.8 SIGLEC18P
OR7E1P RP11-435I10.6 RP11-431K24.2 SUB1P2 OR4F1P LMAN1L IFNNP CTD-2197M16.1 OR52P2P CTC-431G16.3 FEN1P1 HMGB3P19 RP11-2L13.1 AL022344.2 OR7E15P GFY OR9I2P MTATP6P21 PCNAP1 RP11-57A19.4 RP11-126F18.2 MARK2P13 RP11-810P12.1 ALG1L13P ST13P5
RGP1 HLA-DPA3 LL22NC03-84E4.13 KCNQ2 TUBB2B WFDC13 PANX3 RP5-965K10.3 PPIAP19 RP11-146P2.1 FAM86B3P SNRPGP3 ZNF256 CYP4A26P OR2L3 RP11-121C6.4 RPL26P34 RPSAP17 RYR1 CEACAMP11 HNRNPCL3 CHRND RP3-384D21.2 PDE6C NOS2P1
CHCHD4P3 IGLV3-26 MTCO3P35 NRBF2P4 RP11-471B18.1 RP11-353J17.3 DUSP5P2 RPL21P112 TRIM50 RP11-19P22.6 RPL22P19 AC013442.1 CTD-2007F2.1 CYP4F24P CUL1P1 IGHVII-26-2 WBP1LP10 DUX4L7 OR5D16 ENPP7P13 AP000436.4 USP17L27 USP17L28 USP17L29 USP17L30
OTOL1 MTATP6P22 RP11-560L11.1 GOLM2P1 IGLV3-13 GSTM4 RP13-75G22.1 KLF17P2 RP11-547L9.1 CNOT4P1 RP11-407N8.4 PGA3 BANF2 RPS6P23 CHCHD2P5 MIOXP1 RPL29P30 SCP2D1 RP11-666O2.1 RP11-822E23.4 RP11-325P15.1 RP11-347J14.4 OR2N1P FTLP5 FSCB
TIMM21 RPL31P47 RP11-378I6.2 CST11 HIPK4 USP17L24 USP17L25 USP17L26 FBXO31 RPS2P2 KRT8P13 BSNDP4 CTD-2206N4.4 NELFA RP11-736K12.1 RP11-822E23.5 RLBP1 RP11-1114A5.6 OR11H6 ADAM6 RP11-885B4.2 TPTE2P3 RP11-643N23.1 DEFB107A FOXN3P1
ZNF343 CH17-333M13.1 RP11-697E2.12 TTLL2 CH17-8C20.4 RP11-274J7.3 RP5-1053E7.3 RP11-174F8.1 OR5B19P OR7E105P OR10AC1 AC026369.1 TMEM114 TAS2R42 RP11-72M10.8 BIN1 LHX3 RPSAP62 FAM90A17 SLC16A1P1 DUX4L20 DUX4L22 DUX4L23 DUX4L24 TATDN3
KRT18P2 RASSF5 RP11-19P22.2 MTND6P6 ISCU HTR1D RP11-153M7.1 TPK1 RP11-395M19.1 PIGZ HNRNPA1P17 DSTNP2 GFRA4 IFNL4P1 NPAP1P2 DEFB107B RP11-51L5.4 PGLYRP4 RP11-810K23.6 RP11-462H3.2 AC012454.4 UBTFL1 ZNF707 GS1-111G14.1 IGHVIII-26-1
CYP3A51P KIF2B WFDC10A RPL4P1 OR4N1P MTND5P25 GOLGA8R MLIP RP11-1109M24.15 RP11-16O13.1 NAALADL1 LEUTX CEACAMP10 RP1-43O17.2 OR4C12 FKBP6 RP11-420A21.1 RP11-15J10.8 TACR3 OR52E6 AP000654.5 AC079776.4 SFTPB ZNF230 ZNF454
SPN FOXN4 IFT20 NUBP1 OR4X2 HS3ST6 KIAA1755 RP11-15B24.3 CD5 OR4K14 TAS2R5 TLX1 ZPR1P1 KCNJ9 TRIM34 DNM1P34 RPSAP63 KCNS2 ARNT2 AC006466.5 RP13-580B18.1 RNF112 AC092642.1 LRTM2 CSPG4P3Y
COQ8A RP11-566K19.5 CSPG4P4Y CYP3A7-CYP3A51P MTCO3P45 AC005351.1 ELOA2 UNCX KIRREL3 KRTAP10-7 SLC7A14 LRRC37A7P SLC2A7 OR4A16 AC105339.1 HAUS4P1 RFPL4AP1 NPAS1 RPL13AP17 ZNF570 TMPRSS11BNL RP5-828K20.1 RP11-267N12.2 SPNS2 CCDC38
VRTN GSC CH17-164J11.1 HHIPL1 ACTR3P3 PSMD10P2 RP11-627D16.2 MRPS18AP1 GDF3 SULT4A1 HSD11B2 ZNF81 PPATP1 XKR5 SLC22A8 FAM110D STK11IP ARL2BPP3 RP11-692C23.1 GJB3 C1QL2 CD180 RP11-443I9.1 EIF4A3P1 VMAC
